# negative regulation of response to endoplasmic reticulum stress

Organism: Canis lupus familiaris
Source: Gene Ontology annotations
Aspect: biological process
Evidence codes: IEA electronic annotation

Any process that stops, prevents or reduces the frequency, rate or extent of a response to endoplasmic reticulum stress.

Genes annotated directly: involved in, IEA (5):
- ALOX5 (arachidonate 5-lipoxygenase)
- AQP11 (aquaporin 11)
- CLU (clusterin)
- LPCAT3 (lysophosphatidylcholine acyltransferase 3)
- WFS1 (wolframin ER transmembrane glycoprotein)

Further genes annotated to more specific terms (22):
AKT3, ATAD3A, BFAR, CREB3, DDRGK1, HERPUD1, HSPA5, HYOU1, IKBKG, LOC119865231, LRRK2, NCK1, NCK2, PRKN, PTPN1, SELENOS, SGTA, SVIP, SYVN1, USP14, USP25, XBP1

Identifier: GO:1903573
Synonyms: down regulation of cellular response to endoplasmic reticulum stress; down regulation of ER stress response; down regulation of response to endoplasmic reticulum stress; down regulation of response to ER stress; down-regulation of cellular response to endoplasmic reticulum stress; down-regulation of ER stress response
Parent terms: is a negative regulation of cellular process; is a negative regulation of response to stimulus; is a regulation of response to endoplasmic reticulum stress
Regulates: negatively regulates response to endoplasmic reticulum stress
Child terms with annotated genes: negative regulation of endoplasmic reticulum unfolded protein response (8); negative regulation of endoplasmic reticulum stress-induced intrinsic apoptotic signaling pathway (10); negative regulation of ERAD pathway (6)
